GO term: gamma-glutamylaminecyclotransferase activity
Species: Mus musculus
Database: Gene Ontology annotations
Description: Catalysis of the reaction: epsilon-(L-gamma-glutamyl)-L-lysine = L-lysine + 5-oxo-L-proline.
Identifier: GO:0061929
Parent terms: is a amidine-lyase activity
Aspect: molecular function
Evidence codes: IEA electronic annotation; ISO sequence orthology; ISS sequence or structural similarity

Genes annotated directly (1):
- Ggact (gamma-glutamylamine cyclotransferase): enables, IEA; ISS; ISO
